Set: syk
Organism: Homo sapiens
Source: Harmonizome dataset GeneRIF Biological Term Annotations
Set type: biological term
Association: gene-biological term associations from literature-supported statements describing functions of genes
Measurement: association by literature curation
spleen tyrosine kinase. This gene encodes a member of the family of non-receptor type Tyr protein kinases. This protein is widely expressed in hematopoietic cells and is involved in coupling activated immunoreceptors to downstream signaling events that mediate diverse cellular responses, including proliferation, differentiation, and phagocytosis. It is thought to be a modulator of epithelial cell growth and a potential tumour suppressor in human breast carcinomas. Alternatively spliced transcript variants encoding different isoforms have been found for this gene. [provided by RefSeq, Mar 2010] (NCBI Entrez Gene Database, 6850)

Genes (116):
GSK3B, PHB1, CCL20, TRAF3IP2, SYK, FCER1G, CLEC1B, RAF1, SLC4A1, AGT, CD69, ITGB3, FCGR3B, ELK1, PIK3CG, TLR4, GRK2, TRAF6, P2RY12, XIAP, PECAM1, NOS2, NHERF1, FCRL4, BLNK,
ETS2, TGFB1, PTPRO, CRKL, ROR2, LYN, CD14, THBS1, HCLS1, IFNA1, PLAU, APEX1, PRKCD, PLCG2, IRF3, HTRA2, CLTC, LCK, JAK3, NUCLEOLIN, KLRF1, STMN1, JUN, TLR2, CLEC4C,
EDN1, CD36, BCL2L1, PRKCA, PIK3R1, ICAM1, FCER1A, SRC, MAP2K4, CTTN, MCL1, CXCL12, ZAP70, VWF, SH3KBP1, MAPK1, ACTA1, FYN, IL3, DOK3, BTK, RELA, S100A2, CD58, PTK2,
FLT1, TRAIP, NLRP3, TLR1, CSF3R, IL4R, GRB2, UBASH3A, ITGB2, EGFR, AKT1, LAT, MAPT, USP25, CFTR, PRKCB, CLEC7A, INPPL1, KIT, UBASH3B, VAV1, SELPLG, BCAR1, WNK4, GP6,
ITGAM, FCGR3A, VEGFC, ANGPTL2, PLCG1, MAPK14, IL2, PIK3CA, EZR, ROCK1, PF4, BTLA, TYRO3, CR2, CEACAM3, CBL
